Haploid spermatid, Testis
Mus musculus, CellMarker 2.0

Papers: Alginate oligosaccharides improve germ cell development and testicular microenvironment to rescue busulfan disrupted spermatogenesis. Theranostics 2020 (PMID 32194870)
Tissue: Testis
Condition: normal

Marker genes (4):
- PRM23: experiment (PMID 32194870)
- Tnp2 (transition protein 2): experiment (PMID 32194870)
- Prm1 (protamine 1): experiment (PMID 32194870)
- Tnp1 (transition protein 1): experiment (PMID 32194870)
